Organism: Homo sapiens
Source: DSigDB
Evidence: approved drug, PubChem bioassay activity

Targets (17):
- CYP2C19 (cytochrome P450 family 2 subfamily C member 19)
- HDAC9 (histone deacetylase 9)
- CYP2D6 (cytochrome P450 family 2 subfamily D member 6 (gene/pseudogene))
- HDAC2 (histone deacetylase 2)
- HDAC5 (histone deacetylase 5)
- HDAC3 (histone deacetylase 3)
- HDAC1 (histone deacetylase 1): IC50 39.0 uM
- HDAC10 (histone deacetylase 10)
- HDAC7 (histone deacetylase 7)
- CYP1A2 (cytochrome P450 family 1 subfamily A member 2)
- HDAC11 (histone deacetylase 11)
- HDAC4 (histone deacetylase 4)
- CYP2C9 (cytochrome P450 family 2 subfamily C member 9)
- CYP3A4 (cytochrome P450 family 3 subfamily A member 4)
- HDAC6 (histone deacetylase 6)
- ALDH5A1 (aldehyde dehydrogenase 5 family member A1)
- HDAC8 (histone deacetylase 8)

Compound: VALPROIC ACID
